# 19552798-S1

Organism: Homo sapiens
Source: Enrichr library GeneSigDB
Set type: gene signatures transcribed from tables of published papers
Resource: https://pubmed.ncbi.nlm.nih.gov/22110038/

Genes (16):
- ABCC3 (ATP binding cassette subfamily C member 3)
- AKR1A1 (aldo-keto reductase family 1 member A1)
- BIK (BCL2 interacting killer)
- CDC6 (cell division cycle 6)
- CNTNAP2 (contactin associated protein 2)
- CYB561 (cytochrome b561)
- ERBB2 (erb-b2 receptor tyrosine kinase 2)
- FHOD1 (formin homology 2 domain containing 1)
- GALE (UDP-galactose-4-epimerase)
- GRB7 (growth factor receptor bound protein 7)
- PLEKHB2 (pleckstrin homology domain containing B2)
- PSMC5 (proteasome 26S subunit, ATPase 5)
- PSMD9 (proteasome 26S subunit, non-ATPase 9)
- QPRT (quinolinate phosphoribosyltransferase)
- STX3 (syntaxin 3)
- TCAP (titin-cap)

Study: PMID:19552798
